Organism: Caenorhabditis elegans
Source: WormBase anatomy annotations

Genes expressed here (6):
- egl-18 (Putative transcription factor egl-18): WBPaper00004833
- elt-6 (Transcription factor elt-6): WBPaper00004833
- hcp-3 (Histone H3-like centromeric protein hcp-3): uncertain, WBPaper00005281
- hlh-2 (Helix-loop-helix protein hlh-2): WBPaper00002826
- nhr-2 (Nuclear hormone receptor family member nhr-2): uncertain, WBPaper00002779
- ten-1 (EGF-like domain-containing protein;Teneurin-1;Tox-GHH domain-containing protein): WBPaper00025239

Genes expressed here: WBPaper00040986 (29):
nfyb-1 C25D7.10 pbrm-1 dsl-1 fkh-4 nhr-25 R144.3 eef-1A.1 T22C8.3 egl-27 dpl-1 lin-26 C50F7.5 cdc-5L dhhc-10 moe-3 saeg-2 ceh-21 die-1 lin-1 elt-1 swsn-7 cnd-1 sup-37 sma-9
ceh-43 hmg-1.2 ceh-41 rbm-26

Structure: ABprapaap
embryonic cell
Identifier: WBbt:0006624
Parent terms: is a embryonic cell
